RAB40AL
Homo sapiens, Enrichr library BioPlex 2017

Set type: proteins that physically interact with the named protein or belong to its complex
Resource: http://bioplex.hms.harvard.edu/

Genes (11):
- CUL5 (cullin 5)
- PSME3IP1 (proteasome activator subunit 3 interacting protein 1)
- LRRC15 (leucine rich repeat containing 15)
- ELOC (elongin C)
- RAB40A (RAB40A, member RAS oncogene family)
- PSME3 (proteasome activator subunit 3)
- COPS7A (COP9 signalosome subunit 7A)
- VSIG8 (V-set and immunoglobulin domain containing 8)
- RAB40B (RAB40B, member RAS oncogene family)
- SPTB (spectrin beta, erythrocytic)
- ISCA1 (iron-sulfur cluster assembly 1)
